Organism: Homo sapiens
Source: Harmonizome dataset HMDB Metabolites of Enzymes
Set type: metabolite
Association: protein-metabolite associations by manual literature curation
Measurement: association by literature curation

Genes (120):
AGK, AKAP13, ARAF, ARHGAP29, ARHGAP45, ARHGEF2, ARHGEF28, AWAT1, AWAT2, BRAF, CDC42BPA, CDC42BPB, CDC42BPG, CDIPT, CDS1, CDS2, CEL, CHN1, CHN2, CHPT1, CIT, DAGLA, DAGLB, DEF8, DGAT1,
DGAT2, DGAT2L6, DGKA, DGKB, DGKD, DGKE, DGKG, DGKH, DGKI, DGKK, DGKQ, DGKZ, GAL3ST1, GMIP, KSR1, KSR2, LIPC, LIPE, LIPF, LIPG, LPL, MOGAT1, MOGAT2, MOGAT3, MYO9A,
MYO9B, PCYT1A, PDZD8, PGS1, PITPNM1, PLCB1, PLCB2, PLCB3, PLCB4, PLCD1, PLCD3, PLCD4, PLCE1, PLCG1, PLCG2, PLCH1, PLCH2, PLCZ1, PLEKHM1, PLEKHM1P1, PLEKHM3, PLPP1, PLPP2, PLPP3, PNLIP,
PNLIPRP1, PNLIPRP2, PNLIPRP3, PNPLA2, PNPLA3, PNPLA4, PRKCA, PRKCB, PRKCD, PRKCE, PRKCG, PRKCH, PRKCI, PRKCQ, PRKCZ, PRKD1, PRKD2, PRKD3, RACGAP1, RAF1, RAPGEF2, RASGRP1, RASGRP2, RASGRP3, RASGRP4,
RASSF1, RASSF5, ROCK1, ROCK2, SGMS1, SGMS2, SNTG1, STAC, STAC2, STAC3, TNS2, TRPC3, TRPC6, TRPC7, UNC13A, UNC13B, UNC13C, VAV1, VAV2, VAV3

Gene list: DG(18:1(11Z)/20:4(5Z,8Z,11Z,14Z)/0:0)
Link: http://www.hmdb.ca/metabolites/HMDB07199
